Organism: Homo sapiens
Source: Enrichr library BioPlex 2017
Set type: proteins that physically interact with the named protein or belong to its complex
Resource: http://bioplex.hms.harvard.edu/

Genes (25):
- AMIGO3 (adhesion molecule with Ig like domain 3)
- C3AR1 (complement C3a receptor 1)
- CA14 (carbonic anhydrase 14)
- CHST10 (carbohydrate sulfotransferase 10)
- CLEC2D (C-type lectin domain family 2 member D)
- GYPA (glycophorin A (MNS blood group))
- HAVCR2 (hepatitis A virus cellular receptor 2)
- HLA-DPA1 (major histocompatibility complex, class II, DP alpha 1)
- HLA-DQA1 (major histocompatibility complex, class II, DQ alpha 1)
- ITM2A (integral membrane protein 2A)
- KITLG (KIT ligand)
- LAMP3 (lysosome associated membrane protein 3)
- MME (membrane metalloendopeptidase)
- MRAP2 (melanocortin 2 receptor accessory protein 2)
- NRG1 (neuregulin 1)
- PMEL (premelanosome protein)
- POMK (protein O-mannose kinase)
- SLC39A12 (solute carrier family 39 member 12)
- SLC39A4 (solute carrier family 39 member 4)
- SLC39A5 (solute carrier family 39 member 5)
- SLC39A8 (solute carrier family 39 member 8)
- SLC7A1 (solute carrier family 7 member 1)
- SPACA1 (sperm acrosome associated 1)
- TXNDC15 (thioredoxin domain containing 15)
- VSIG1 (V-set and immunoglobulin domain containing 1)

Gene set: SLC22A18
